# positive regulation of apoptotic process (GO:0043065)

Organism: Rattus norvegicus
Source: miEAA, GO Annotations indirect mature

microRNAs (72):
- rno-miR-30c-5p
- rno-miR-350
- rno-miR-125a-5p
- rno-miR-383-5p
- rno-miR-206-3p
- rno-miR-34a-3p
- rno-miR-181d-3p
- rno-miR-98-5p
- rno-miR-127-3p
- rno-miR-145-5p
- rno-miR-21-5p
- rno-miR-29b-3p
- rno-miR-338-3p
- rno-miR-499-5p
- rno-miR-216a-5p
- rno-miR-290
- rno-let-7d-3p
- rno-miR-133a-3p
- rno-miR-351-5p
- rno-miR-21-3p
- rno-miR-494-3p
- rno-miR-93-5p
- rno-miR-672-5p
- rno-miR-200a-3p
- rno-miR-17-5p
- rno-miR-29b-1-5p
- rno-miR-27a-3p
- rno-miR-30b-5p
- rno-miR-19b-3p
- rno-miR-133b-3p
- rno-miR-203a-3p
- rno-miR-9a-5p
- rno-miR-29c-3p
- rno-miR-212-3p
- rno-miR-378a-3p
- rno-miR-26b-5p
- rno-miR-20a-5p
- rno-miR-24-3p
- rno-miR-124-3p
- rno-miR-29a-3p
- rno-miR-1-3p
- rno-miR-27a-5p
- rno-miR-34a-5p
- rno-miR-190a-5p
- rno-miR-30a-5p
- rno-miR-434-3p
- rno-miR-199a-5p
- rno-let-7d-5p
- rno-miR-27b-3p
- rno-miR-106b-5p
- rno-miR-92b-3p
- rno-miR-141-3p
- rno-miR-181a-5p
- rno-miR-181c-5p
- rno-miR-26a-5p
- rno-miR-221-3p
- rno-miR-195-5p
- rno-miR-25-3p
- rno-miR-222-3p
- rno-miR-144-3p
- rno-miR-664-3p
- rno-miR-139-5p
- rno-let-7i-5p
- rno-let-7e-5p
- rno-miR-30e-5p
- rno-miR-151-5p
- rno-miR-138-5p
- rno-miR-132-3p
- rno-miR-140-5p
- rno-miR-433-3p
- rno-let-7a-5p
- rno-miR-218a-5p
